GO term: cellular response to hormone stimulus
Species: Homo sapiens
Database: Gene Ontology annotations
Description: Any process that results in a change in state or activity of a cell (in terms of movement, secretion, enzyme production, gene expression, etc.) as a result of a hormone stimulus.
Identifier: GO:0032870
Parent terms: is a response to hormone; is a cellular response to chemical stimulus; is a cellular response to endogenous stimulus
Child terms with annotated genes: hormone-mediated signaling pathway (134); cellular response to leptin stimulus (17); cellular response to gonadotropin stimulus (17); cellular response to parathyroid hormone stimulus (8); cellular response to peptide hormone stimulus (265); cellular response to prostaglandin stimulus (19); cellular response to steroid hormone stimulus (144); cellular response to estrogen stimulus (19); cellular response to jasmonic acid stimulus (4); cellular response to thyroid hormone stimulus (12)
Aspect: biological process
Further genes annotated only to more specific terms: 471
Evidence codes: IBA biological aspect of ancestor; IDA direct assay; IEA electronic annotation; IEP expression pattern; IGI genetic interaction; IMP mutant phenotype; ISS sequence or structural similarity

Genes annotated directly (14):
- STAT3 (signal transducer and activator of transcription 3): involved in, IDA PMID:12552091
- CYP11B2 (cytochrome P450 family 11 subfamily B member 2): involved in, IEP PMID:19342457
- NCOA1 (nuclear receptor coactivator 1): involved in, IBA; IEA
- UCP1 (uncoupling protein 1): involved in, ISS; IEA
- SOCS2 (suppressor of cytokine signaling 2): involved in, IDA PMID:12552091
- ADRA2A (adrenoceptor alpha 2A): involved in, IGI with UniProtKB:P25962 PMID:10948198
- STAT5B (signal transducer and activator of transcription 5B): involved in, IDA PMID:12552091
- SLIT2 (slit guidance ligand 2): involved in, IEP PMID:18566128
- GHR (growth hormone receptor): involved in, IMP PMID:7565946
- ROBO2 (roundabout guidance receptor 2): involved in, IEP PMID:18566128
- CYP11B1 (cytochrome P450 family 11 subfamily B member 1): involved in, IEP PMID:19342457
- SLIT3 (slit guidance ligand 3): involved in, IEP PMID:18566128
- INPP5K (inositol polyphosphate-5-phosphatase K): involved in, ISS; IEA
- CACNA1H (calcium voltage-gated channel subunit alpha1 H): involved in, IEP PMID:19342457

Genes annotated directly: involved in, IBA (21):
- AVPR1A (arginine vasopressin receptor 1A)
- AVPR1B (arginine vasopressin receptor 1B)
- AVPR2 (arginine vasopressin receptor 2)
- CCKAR (cholecystokinin A receptor)
- GNRHR (gonadotropin releasing hormone receptor)
- GNRHR2 (gonadotropin releasing hormone receptor 2 (pseudogene))
- GPR150 (G protein-coupled receptor 150)
- GPR22 (G protein-coupled receptor 22)
- HCRTR1 (hypocretin receptor 1)
- HCRTR2 (hypocretin receptor 2)
- NCOA2 (nuclear receptor coactivator 2)
- NCOA3 (nuclear receptor coactivator 3)
- NPFFR1 (neuropeptide FF receptor 1)
- NPFFR2 (neuropeptide FF receptor 2)
- OXTR (oxytocin receptor)
- PROKR1 (prokineticin receptor 1)
- PROKR2 (prokineticin receptor 2)
- QRFPR (pyroglutamylated RFamide peptide receptor)
- RAMP1 (receptor activity modifying protein 1)
- RAMP2 (receptor activity modifying protein 2)
- RAMP3 (receptor activity modifying protein 3)

Genes annotated directly: involved in, IEA (10):
- CRHR1 (corticotropin releasing hormone receptor 1)
- DUSP1 (dual specificity phosphatase 1)
- FOS (Fos proto-oncogene, AP-1 transcription factor subunit)
- FOSB (FosB proto-oncogene, AP-1 transcription factor subunit)
- HMGCS2 (3-hydroxy-3-methylglutaryl-CoA synthase 2)
- IGFBP2 (insulin like growth factor binding protein 2)
- IGFBP7 (insulin like growth factor binding protein 7)
- LHCGR (luteinizing hormone/choriogonadotropin receptor)
- UCP2 (uncoupling protein 2)
- UCP3 (uncoupling protein 3)
